Disease: nephronophthisis-like nephropathy 1
Species: Mus musculus
Database: Alliance of Genome Resources disease annotations
Description: A nephronophthisis that has material basis in homozygous mutation in the XPNPEP3 gene on chromosome 22q13.2.
Identifier: DOID:0111117
Synonyms: NPHPL1; XPNPEP3-RELATED CONDITION
Parent terms: is a nephronophthisis
Evidence codes: IEA electronic annotation

Associated genes (1):
- Xpnpep3 (X-prolyl aminopeptidase 3, mitochondrial): implicated via orthology, IEA based on ICP55 (Sce), XPNPEP3 (Hsa)
